kidney mesenchyme development
Rattus norvegicus, Gene Ontology annotations

The biological process whose specific outcome is the progression of a kidney mesenchyme from an initial condition to its mature state. This process begins with the formation of kidney mesenchyme and ends with the mature structure. Kidney mesenchyme is the tissue made up of loosely connected mesenchymal cells in the kidney.

Identifier: GO:0072074
Parent terms: is a mesenchyme development; part of kidney development
Child terms with annotated genes: metanephric mesenchyme development (10); nephrogenic mesenchyme development (3); kidney mesenchyme morphogenesis (3); kidney mesenchymal cell proliferation (2); mesenchymal cell differentiation involved in kidney development (5)
Aspect: biological process
Evidence codes: IEA electronic annotation

Genes annotated directly (2):
- Six2 (SIX homeobox 2): involved in, IEA
- Six1 (SIX homeobox 1): involved in, IEA

Further genes annotated to more specific terms (11):
Tcf21, Bmp7, Wt1, Amer1, Pax2, Shh, Osr1, Smad4, Pdgfrb, Foxd1, Six4
